Organism: Caenorhabditis elegans
Source: WormEnrichr library GO Molecular Function AutoRIF Predicted zscore
Set type: genes predicted for the term from their co-expression with genes already linked to it

Genes (200):
afd-1, ags-3, arrd-4, atf-6, atg-2, bath-38, bath-9, baz-2, bet-2, C05D9.7, C05E11.3, C06A6.2, C06B8.7, C09E7.4, C16H3.3, C17E4.20, C17H11.6, C33D9.6, C34F6.9, C35E7.5, C40A11.3, C52B9.8, C56E6.2, cam-1, cbp-1,
cdc-14, cdh-4, cec-1, ced-11, ceh-20, ceh-58, ceh-86, cey-1, cfz-2, chd-3, chd-7, chdp-1, cls-3, cnt-2, coh-1, cst-1, cwn-2, daf-1, daf-19, dct-1, ddr-2, dhcr-7, din-1, dip-2, dpy-21,
dpy-22, dpy-27, dsh-1, ebax-1, EEED8.15, EEED8.2, efn-4, egl-27, elt-6, epc-1, epg-7, eya-1, F09C8.2, F13C5.2, F14B4.1, F20C5.6, F33E2.5, F33G12.6, F35D2.3, F38B6.6, F46H5.4, F48F7.6, F52D10.2, F52G3.1, F53B3.5,
F54D5.5, F57A8.1, F57G12.1, F58H1.5, F59C12.3, faxc-1, fbxc-51, flcn-1, fox-1, gei-4, gldi-4, grdn-1, ham-2, hil-3, hlh-2, hmg-1.1, hmg-1.2, hmg-11, hmp-1, hmr-1, hpk-1, ife-4, igcm-3, ina-1, inx-2,
inx-3, irx-1, K04B12.2, K07E3.2, K09F5.6, kal-1, kin-32, ksr-1, ldb-1, let-19, let-418, let-526, lgl-1, lhpp-1, lin-59, lin-66, lsy-12, lsy-2, M01B2.10, M03D4.4, mab-20, magi-1, magu-2, mbk-2, mec-8,
mig-10, mig-2, mig-38, mix-1, miz-1, mls-2, ncx-3, nlr-1, nra-3, nrde-3, nsy-1, pbrm-1, peli-1, pha-4, pkn-1, pmk-2, pqn-21, pqn-53, pqn-80, prkl-1, pros-1, ptp-3, pxd-1, R02D5.1, R10E11.6,
R11G1.7, rabr-1, rbr-2, rgs-5, sax-3, sdn-1, selt-1.1, set-16, set-19, skr-21, somi-1, sor-1, spat-3, spc-1, sto-1, sup-37, swan-1, swan-2, swsn-4, swsn-7, syd-2, syd-9, syx-3, T02E9.5, T09B4.5,
T22B7.4, T23F11.4, T24B8.3, T26C12.3, T28F4.1, tam-1, tbx-2, ten-1, tol-1, tsp-17, tsp-21, unc-130, unc-6, unc-62, unc-84, vab-3, Y119C1B.10, Y49A10A.2, Y71A12B.18, zag-1, zfp-1, zig-10, ZK1053.4, ZK484.3, ZK512.1

Gene list: protein deacetylase activity (GO:0033558)
